Gene-disease associations from all sources, text mining included, DisGeNET
Organism: Homo sapiens
Each line gives the genes, then the name.

BRAF, HLA-DRB1, MAP2K7, RBM45 -> Vogt-Koyanagi-Harada like syndrome
LORICRIN, KDR, LOXL2, VEGFA -> Vohwinkel Syndrome, Variant Form
NT5E, MT1E -> Voice Disorders
DNASE1 -> Voice Disturbance
IBD7 -> Volvulus of colon
DPYD, OTC -> Vomiting, recurrent
AGT -> Von willebrand factor, deficiency
CDKN2A, EGFR, TP53, CD274 -> Vulval cancer metastatic
CDKN2A -> Vulval intraepithelial neoplasia grade 1
CDKN2A, TP53, ESR1, GATA3, H3P10 -> Vulval intraepithelial neoplasia grade 2
CDKN2A, TP53 -> Vulval intraepithelial neoplasia grade 3
RB1, TP53 -> Vulvar Adenocarcinoma of Mammary Gland Type
HMGA2 -> Vulvar Deep Aggressive Angiomyxoma
AFP, CDKN2A, TNC -> Vulvar Diseases
TP53, CDKN2A, KRT17, H3P10, KRT13 -> Vulvar Intraepithelial Neoplasia, Differentiated Type
NLRP3 -> Vulvovaginal disease
SNAI2 -> WAARDENBURG SYNDROME, TYPE IID
SOX10, MITF, POLR2F -> WAARDENBURG SYNDROME, TYPE IIE
RAB3GAP2 -> WARBURG MICRO SYNDROME 2
RAB18 -> WARBURG MICRO SYNDROME 3
TBC1D20 -> WARBURG MICRO SYNDROME 4
DDX11, PARP1, COL11A2, RAD17 -> WARSAW BREAKAGE SYNDROME
ARNT2 -> WEBB-DATTANI SYNDROME
ADAMTS10, LTBP2 -> WEILL-MARCHESANI SYNDROME 1
LTBP2 -> WEILL-MARCHESANI SYNDROME 3
ACKR1, CADM3-AS1 -> WHITE BLOOD CELL COUNT QUANTITATIVE TRAIT LOCUS 1
KRT4 -> WHITE SPONGE NEVUS 1
KRT13 -> WHITE SPONGE NEVUS 2
H19, CDKN1C, CIB2 -> WILMS TUMOR 2
REST -> WILMS TUMOR, SUSCEPTIBILITY TO
LAS1L, HDAC8, ACHE -> WILSON-TURNER X-LINKED MENTAL RETARDATION SYNDROME
WIPF1 -> WISKOTT-ALDRICH SYNDROME 2
WAS -> WISKOTT-ALDRICH SYNDROME, ATTENUATED
SIN3A -> WITTEVEEN-KOLK SYNDROME
PRKAG2 -> WOLFF-PARKINSON-WHITE SYNDROME, CHILDHOOD-ONSET
KRT74 -> WOOLLY HAIR, AUTOSOMAL DOMINANT
RB1, LPAR6 -> WOOLLY HAIR, AUTOSOMAL RECESSIVE 1, WITH OR WITHOUT HYPOTRICHOSIS
LIPH -> WOOLLY HAIR, AUTOSOMAL RECESSIVE 2, WITH OR WITHOUT HYPOTRICHOSIS
KRT25 -> WOOLLY HAIR, AUTOSOMAL RECESSIVE 3
EDN3 -> Waardenburg Syndrome, Type 4b
